# rno-miR-27a-5p

Organism: Rattus norvegicus
Source: miRDB v6.0
Method: targets predicted by MirTarget, scored from 50 to 100; a score above 80 is most likely real

Predicted targets, score 80 to 90 (13):
- Arcn1 (archain 1 coat protein complex I subunit delta)
- C10h5orf47 (similar to human chromosome 5 open reading frame 47)
- Fbxl14 (F-box and leucine-rich repeat protein 14)
- Foxn3 (forkhead box N3)
- Gab1 (GRB2-associated binding protein 1)
- Hecw2 (HECT, C2 and WW domain containing E3 ubiquitin protein ligase 2)
- Morc3 (MORC family CW-type zinc finger 3)
- Panx1 (Pannexin 1)
- Pcyox1 (prenylcysteine oxidase 1)
- Sap18 (Sin3A associated protein 18)
- Sft2d1 (SFT2 domain containing 1)
- Ucp2 (uncoupling protein 2)
- Wdr55 (WD repeat domain 55)

Predicted targets, score 90 to 100 (2):
- Foxg1 (forkhead box G1)
- Btf3 (basic transcription factor 3)
